B cell receptor transport into membrane raft
Homo sapiens, Gene Ontology annotations

The directed movement of a B cell receptor into a membrane raft.

Identifier: GO:0032597
Synonyms: B cell receptor translocation into membrane raft; B cell receptor transport into lipid raft; BCR translocation into membrane raft; BCR transport into membrane raft
Parent terms: is a B cell receptor transport within lipid bilayer; is a protein transport into membrane raft
Aspect: biological process
Evidence codes: IDA direct assay

Genes annotated directly (1):
- CD24 (CD24 molecule): involved in, IDA PMID:11313396
